Organism: Aspergillus nidulans FGSC A4
Source: Gene Ontology annotations
Aspect: molecular function
Evidence codes: IBA biological aspect of ancestor; IEA electronic annotation

Genes annotated directly (1):
- ANIA_07733 (amidase): enables, IBA; IEA

GO term: protein-N-terminal glutamine amidohydrolase activity
Catalysis of the reaction: N-terminal L-glutaminyl-[protein] + H2O = N-terminal L-glutamyl-[protein] + NH4+. This reaction is the deamidation of an N-terminal glutamine residue of a protein.
Identifier: GO:0070773
Synonyms: NtQ-amidase activity
Parent terms: is a hydrolase activity, acting on carbon-nitrogen (but not peptide) bonds, in linear amides; is a catalytic activity, acting on a protein
